Organism: Drosophila melanogaster
Source: Gene Ontology annotations
Aspect: biological process
Evidence codes: ISS sequence or structural similarity

Genes annotated directly (1):
- Nt5b (5' nucleotidase B): involved in, ISS

Further genes annotated to more specific terms (7):
- Adgf-B
- Adgf-C
- Adgf-A2
- Adgf-A
- Ada
- Adgf-D
- Adgf-E

GO term: adenosine metabolic process
The chemical reactions and pathways involving adenosine, adenine riboside, a ribonucleoside found widely distributed in cells of every type as the free nucleoside and in combination in nucleic acids and various nucleoside coenzymes.
Identifier: GO:0046085
Synonyms: adenosine metabolism
Parent terms: is a purine ribonucleoside metabolic process
Child terms with annotated genes: adenosine catabolic process (7)
